Organism: Rattus norvegicus
Source: miEAA, GO Annotations indirect mature

microRNAs (12):
- rno-let-7a-5p
- rno-miR-146a-5p
- rno-miR-17-5p
- rno-miR-190a-5p
- rno-miR-193b-3p
- rno-miR-203a-3p
- rno-miR-21-5p
- rno-miR-27a-3p
- rno-miR-27b-3p
- rno-miR-29a-3p
- rno-miR-34a-3p
- rno-miR-351-3p

microRNA set: cytokine-mediated signaling pathway (GO:0019221)
